Organism: Homo sapiens
Source: Harmonizome dataset GO Biological Process Annotations
Set type: biological process
Association: gene-biological process associations from curated gene annotations
Measurement: association by literature curation

Genes (4):
- TIMM22 (translocase of inner mitochondrial membrane 22)
- TIMM9 (translocase of inner mitochondrial membrane 9)
- NDUFA13 (NADH:ubiquinone oxidoreductase subunit A13)
- TIMM10 (translocase of inner mitochondrial membrane 10)

Gene list: protein import into mitochondrial inner membrane
The process comprising the import of proteins into the mitochondrion from outside the organelle and their insertion into the mitochondrial inner membrane. The translocase of the outer membrane complex mediates the passage of these proteins across the outer membrane, after which they are guided by either of two inner membrane translocase complexes into their final destination in the inner membrane. (Gene Ontology, GO_0045039)
Link: http://amigo.geneontology.org/amigo/term/GO:0045039
